Factor: Phf5a (PHD finger protein 5A)
Species: Mus musculus
Database: ChIP-Atlas target genes
Method: ChIP-seq peaks within 1 kb of the transcription start site, averaged over public experiments; at most 1,000 genes are listed

Genes ranked by mean peak score (32):
- Oasl1 (2'-5' oligoadenylate synthetase-like 1)
- Crebzf (CREB/ATF bZIP transcription factor)
- Asmt (acetylserotonin O-methyltransferase)
- Sspn (sarcospan)
- Vmn2r4 (vomeronasal 2, receptor 4)
- Rps29 (ribosomal protein S29)
- Plekhg1 (pleckstrin homology and RhoGEF domain containing G1)
- Tas2r134 (taste receptor, type 2, member 134)
- Bbs2 (Bardet-Biedl syndrome 2)
- Lonp2 (lon peptidase 2, peroxisomal)
- Mfap2 (microfibrillar-associated protein 2)
- Commd1 (COMM domain containing 1)
- Paip1 (polyadenylate binding protein-interacting protein 1)
- Tmem267 (transmembrane protein 267)
- Zkscan14 (zinc finger with KRAB and SCAN domains 14)
- Tmem229a (transmembrane protein 229A)
- Gm10267 (predicted gene 10267)
- Cnr2 (cannabinoid receptor 2)
- Awat2 (acyl-CoA wax alcohol acyltransferase 2)
- Sec31a (SEC31 homolog A, COPII coat complex component)
- Ankrd66 (ankyrin repeat domain 66)
- Or11m3 (olfactory receptor family 11 subfamily M member 3)
- Myh14 (myosin, heavy polypeptide 14)
- Ifi44l (interferon-induced protein 44 like)
- Sfi1 (Sfi1 homolog, spindle assembly associated (yeast))
- Polr3gl (polymerase (RNA) III (DNA directed) polypeptide G like)
- Mrgpra2a (MAS-related GPR, member A2A)
- Dux (double homeobox)
- Erdr1x (erythroid differentiation regulator 1 x)
- Dffb (DNA fragmentation factor, beta subunit)
- Mrgpra2b (MAS-related GPR, member A2B)
- Lrrc74b (leucine rich repeat containing 74B)
